Organism: Homo sapiens
Source: Rat Genome Database disease ontology annotations (part 1 of 3)
Evidence codes: IAGP association of genotype and phenotype

Genes annotated directly (417):
- CEP135: IAGP from ClinVar PMID:16199547
- ABCC6 (ATP binding cassette subfamily C member 6): IAGP from ClinVar; IAGP from ClinVar PMID:12384774
- GATA3 (GATA binding protein 3): IAGP from ClinVar; IAGP from ClinVar PMID:35101336
- PIK3CD: IAGP from ClinVar; IAGP from ClinVar PMID:25741868
- CWF19L1: IAGP from ClinVar; IAGP from ClinVar PMID:25741868
- IQSEC2 (IQ motif and Sec7 domain ArfGEF 2): IAGP from ClinVar; IAGP from ClinVar PMID:28492532
- POLR3A: IAGP from ClinVar; IAGP from ClinVar PMID:28492532
- NDRG4: IAGP from ClinVar; IAGP from ClinVar PMID:28492532
- RTTN: IAGP from ClinVar; IAGP from ClinVar PMID:28492532
- BARD1: IAGP from ClinVar; IAGP from ClinVar PMID:11807980; IAGP from ClinVar PMID:14560035; 33 more
- CEP104: IAGP from ClinVar; IAGP from ClinVar PMID:25741868
- DGKE: IAGP from ClinVar; IAGP from ClinVar PMID:19329342
- MTR: IAGP from ClinVar; IAGP from ClinVar PMID:28492532
- PMS2: IAGP from ClinVar PMID:25741868
- RB1: IAGP from ClinVar; IAGP from ClinVar PMID:25741868
- MUTYH: IAGP from ClinVar PMID:11818965; IAGP from ClinVar PMID:16287072; IAGP from ClinVar PMID:16557584; 1 more
- AP5Z1: IAGP from ClinVar PMID:25741868
- CASK: IAGP from ClinVar; IAGP from ClinVar PMID:25741868
- NFU1: IAGP from ClinVar; IAGP from ClinVar PMID:25741868
- DNA2: IAGP from ClinVar; IAGP from ClinVar PMID:28492532
- IL17RC: IAGP from ClinVar; IAGP from ClinVar PMID:25741868
- PGAP1: IAGP from ClinVar; IAGP from ClinVar PMID:25741868; IAGP from ClinVar PMID:28492532
- EPCAM: IAGP from ClinVar; IAGP from ClinVar PMID:23462293
- PKHD1: IAGP from ClinVar PMID:26695994
- COL6A3: IAGP from ClinVar PMID:15689448
- POLD1: IAGP from ClinVar PMID:17576681
- IRF6 (interferon regulatory factor 6): IAGP from ClinVar PMID:19449419
- SLC17A5: IAGP from ClinVar PMID:25741868
- SEC23B: IAGP from ClinVar; IAGP from ClinVar PMID:25741868
- ZNF462: IAGP from ClinVar; IAGP from ClinVar PMID:25741868
- DCTN1: IAGP from ClinVar; IAGP from ClinVar PMID:19506225
- ATP2A1: IAGP from ClinVar PMID:10914677
- BBS4 (Bardet-Biedl syndrome 4): IAGP from ClinVar PMID:28492532
- NCOR1 (nuclear receptor corepressor 1): IAGP from ClinVar; IAGP from ClinVar PMID:25741868
- ABCC8: IAGP from ClinVar PMID:10426386
- DNAJB11: IAGP from ClinVar PMID:25741868
- VPS13B: IAGP from ClinVar; IAGP from ClinVar PMID:15154116; IAGP from ClinVar PMID:19006247; 1 more
- TBK1: IAGP from ClinVar; IAGP from ClinVar PMID:25741868
- MYH14: IAGP from ClinVar; IAGP from ClinVar PMID:24033266
- NDUFAF3: IAGP from ClinVar PMID:25741868
- ITGA2B: IAGP from ClinVar PMID:25741868; IAGP from ClinVar PMID:28492532
- GRIK2: IAGP from ClinVar PMID:25741868
- ABCD4: IAGP from ClinVar; IAGP from ClinVar PMID:25741868; IAGP from ClinVar PMID:28492532
- ITCH: IAGP from ClinVar; IAGP from ClinVar PMID:25741868
- BRCA2: IAGP from ClinVar; IAGP from ClinVar PMID:10359546; IAGP from ClinVar PMID:10417300; 147 more
- FANCI: IAGP from ClinVar; IAGP from ClinVar PMID:25741868
- SPG11: IAGP from ClinVar; IAGP from ClinVar PMID:25741868
- TMC1 (transmembrane channel like 1): IAGP from ClinVar; IAGP from ClinVar PMID:28492532
- CC2D2A: IAGP from ClinVar; IAGP from ClinVar PMID:25741868
- FN1: IAGP from ClinVar; IAGP from ClinVar PMID:25741868
- LARS1: IAGP from ClinVar; IAGP from ClinVar PMID:16199547
- TMEM126A: IAGP from ClinVar; IAGP from ClinVar PMID:25741868
- CHRND: IAGP from ClinVar PMID:25741868
- MADD: IAGP from ClinVar; IAGP from ClinVar PMID:25741868
- TBCD: IAGP from ClinVar; IAGP from ClinVar PMID:16199547
- RECQL (RecQ like helicase): IAGP from ClinVar PMID:28492532
- TSEN54: IAGP from ClinVar; IAGP from ClinVar PMID:17576681; IAGP from ClinVar PMID:25741868
- CTPS1: IAGP from ClinVar; IAGP from ClinVar PMID:17576681
- ERBB2: IAGP from ClinVar; IAGP from ClinVar PMID:17576681
- DNMT1: IAGP from ClinVar; IAGP from ClinVar PMID:28492532
- ITPR1: IAGP from ClinVar; IAGP from ClinVar PMID:25741868
- OGT: IAGP from ClinVar; IAGP from ClinVar PMID:28492532
- IFT54: IAGP from ClinVar; IAGP from ClinVar PMID:28492532
- MT-TE (mitochondrially encoded tRNA glutamic acid): IAGP from ClinVar PMID:25741868
- PLXNA3: IAGP from ClinVar; IAGP from ClinVar PMID:25741868
- FBXO7: IAGP from ClinVar PMID:28492532
- DOCK7: IAGP from ClinVar; IAGP from ClinVar PMID:28492532
- INVS: IAGP from ClinVar PMID:25741868
- DCHS1: IAGP from ClinVar; IAGP from ClinVar PMID:28492532
- PYROXD1 (pyridine nucleotide-disulphide oxidoreductase domain 1): IAGP from ClinVar; IAGP from ClinVar PMID:25741868
- CEP164: IAGP from ClinVar; IAGP from ClinVar PMID:25741868
- RAD50: IAGP from ClinVar; IAGP from ClinVar PMID:19383352; IAGP from ClinVar PMID:23555315; 2 more
- HSPG2: IAGP from ClinVar PMID:28492532
- MFAP5: IAGP from ClinVar PMID:25741868
- NEO1: IAGP from ClinVar; IAGP from ClinVar PMID:25741868
- LIAS: IAGP from ClinVar; IAGP from ClinVar PMID:25741868; IAGP from ClinVar PMID:28492532
- NUP85: IAGP from ClinVar; IAGP from ClinVar PMID:28492532
- ENPP1: IAGP from ClinVar; IAGP from ClinVar PMID:28492532
- DSC2: IAGP from ClinVar PMID:25741868
- SLC22A5: IAGP from ClinVar; IAGP from ClinVar PMID:18673259
- TRIOBP (TRIO and F-actin binding protein): IAGP from ClinVar PMID:25741868
- PHKA1: IAGP from ClinVar; IAGP from ClinVar PMID:25741868
- USH2A (usherin): IAGP from ClinVar PMID:24033266
- ITGA7: IAGP from ClinVar PMID:24033266
- TP53: IAGP from ClinVar; IAGP from ClinVar PMID:10206274; IAGP from ClinVar PMID:10229196; 26 more
- ELN: IAGP from ClinVar; IAGP from ClinVar PMID:17576681
- ERCC2: IAGP from ClinVar; IAGP from ClinVar PMID:15982307
- KRAS: IAGP from ClinVar PMID:15696205; IAGP from ClinVar PMID:16474404; IAGP from ClinVar PMID:25741868
- AHCY: IAGP from ClinVar; IAGP from ClinVar PMID:28492532
- STAT1: IAGP from ClinVar; IAGP from ClinVar PMID:28492532
- COG1: IAGP from ClinVar; IAGP from ClinVar PMID:28492532
- TPP1 (tripeptidyl peptidase 1): IAGP from ClinVar PMID:28492532
- MLH1: IAGP from ClinVar; IAGP from ClinVar PMID:10200055; IAGP from ClinVar PMID:11066084; 5 more
- MYH11: IAGP from ClinVar; IAGP from ClinVar PMID:16199547
- DDOST: IAGP from ClinVar; IAGP from ClinVar PMID:25741868
- HIVEP1: IAGP from ClinVar PMID:28492532
- AK2: IAGP from ClinVar; IAGP from ClinVar PMID:28492532
- WWOX: IAGP from ClinVar PMID:25741868
- COL4A2: IAGP from ClinVar; IAGP from ClinVar PMID:16199547; IAGP from ClinVar PMID:22209247
- COL4A4: IAGP from ClinVar PMID:24033266; IAGP from ClinVar PMID:25741868
- DYSF: IAGP from ClinVar; IAGP from ClinVar PMID:25741868; IAGP from ClinVar PMID:28492532
- STT3A: IAGP from ClinVar PMID:25741868
- KANSL1: IAGP from ClinVar; IAGP from ClinVar PMID:25741868
- MESP1: IAGP from ClinVar PMID:25741868
- MYO7A: IAGP from ClinVar; IAGP from ClinVar PMID:24033266
- ERBB4: IAGP from ClinVar; IAGP from ClinVar PMID:25741868
- COL9A1: IAGP from ClinVar PMID:17576681
- PUM1: IAGP from ClinVar PMID:25741868
- CASP8: IAGP from ClinVar; IAGP from ClinVar PMID:25741868
- LHFPL3: IAGP from ClinVar PMID:25741868
- PALB2: IAGP from ClinVar; IAGP from ClinVar PMID:100849; IAGP from ClinVar PMID:16199547; 69 more
- APC: IAGP from ClinVar; IAGP from ClinVar PMID:20301519
- DNMT3B: IAGP from ClinVar; IAGP from ClinVar PMID:24033266
- MT-TT: IAGP from ClinVar PMID:31965079
- TAP1: IAGP from ClinVar; IAGP from ClinVar PMID:24033266
- HUWE1: IAGP from ClinVar; IAGP from ClinVar PMID:17576681
- FHIT: IAGP from ClinVar; IAGP from ClinVar PMID:25741868
- SLC25A29: IAGP from ClinVar PMID:25741868
- CAD: IAGP from ClinVar; IAGP from ClinVar PMID:25741868
- RNASEH2C: IAGP from ClinVar PMID:17576681; IAGP from ClinVar PMID:25500883
- AARS1: IAGP from ClinVar PMID:17576681
- UROS (uroporphyrinogen III synthase): IAGP from ClinVar PMID:25741868
- MAP4: IAGP from ClinVar; IAGP from ClinVar PMID:25741868
- OTOF: IAGP from ClinVar PMID:24033266
- PNPT1: IAGP from ClinVar PMID:25741868
- FANCM: IAGP from ClinVar PMID:17289582; IAGP from ClinVar PMID:25741868
- INF2: IAGP from ClinVar PMID:25741868
- RAI1 (retinoic acid induced 1): IAGP from ClinVar; IAGP from ClinVar PMID:25741868
- GPC3: IAGP from ClinVar; IAGP from ClinVar PMID:24033266
- RAD51: IAGP from ClinVar; IAGP from ClinVar PMID:25741868
- SGPL1: IAGP from ClinVar PMID:25741868
- PHKA2: IAGP from ClinVar; IAGP from ClinVar PMID:17689125
- ARSG: IAGP from ClinVar PMID:25741868
- KANK1: IAGP from ClinVar; IAGP from ClinVar PMID:25741868
- IFT140: IAGP from ClinVar PMID:28492532
- FANCB: IAGP from ClinVar PMID:28492532
- PMS1: IAGP from ClinVar; IAGP from ClinVar PMID:28492532
- MARS1: IAGP from ClinVar PMID:25741868
- TNS2: IAGP from ClinVar; IAGP from ClinVar PMID:28492532
- SAMD11: IAGP from ClinVar; IAGP from ClinVar PMID:28492532
- LAMA4: IAGP from ClinVar; IAGP from ClinVar PMID:17576681
- TNXB: IAGP from ClinVar; IAGP from ClinVar PMID:25741868
- SLC16A1 (solute carrier family 16 member 1): IAGP from ClinVar PMID:25741868
- AP3B1: IAGP from ClinVar; IAGP from ClinVar PMID:25741868
- COL1A2 (collagen type I alpha 2 chain): IAGP from ClinVar; IAGP from ClinVar PMID:11007540; IAGP from ClinVar PMID:25741868
- NOP10: IAGP from ClinVar PMID:25741868
- PIGN: IAGP from ClinVar PMID:24033266
- F8: IAGP from ClinVar; IAGP from ClinVar PMID:10609755
- LDLR: IAGP from ClinVar; IAGP from ClinVar PMID:25741868
- POLE: IAGP from ClinVar; IAGP from ClinVar PMID:25741868; IAGP from ClinVar PMID:28492532
- CCDC88C: IAGP from ClinVar; IAGP from ClinVar PMID:18414213
- COG6: IAGP from ClinVar PMID:28492532
- EPHB4: IAGP from ClinVar; IAGP from ClinVar PMID:25741868
- TGFBR1: IAGP from ClinVar PMID:28492532
- HMMR: IAGP from ClinVar; IAGP from ClinVar PMID:25741868
- BRCA1: IAGP from ClinVar; IAGP from ClinVar PMID:10090881; IAGP from ClinVar PMID:10227398; 104 more
- PHYH: IAGP from ClinVar; IAGP from ClinVar PMID:14974078; IAGP from ClinVar PMID:25741868
- IL17RA: IAGP from ClinVar; IAGP from ClinVar PMID:28492532
- TRRAP: IAGP from ClinVar; IAGP from ClinVar PMID:28492532
- ATR: IAGP from ClinVar; IAGP from ClinVar PMID:25741868
- AKT1 (AKT serine/threonine kinase 1): IAGP from ClinVar; IAGP from ClinVar PMID:17576681; IAGP from ClinVar PMID:25741868
- COL9A2: IAGP from ClinVar PMID:17576681
- DDX11: IAGP from ClinVar; IAGP from ClinVar PMID:25741868
- MECP2: IAGP from ClinVar PMID:18414213
- LAMA2: IAGP from ClinVar; IAGP from ClinVar PMID:25741868
- NBN: IAGP from ClinVar PMID:10398434; IAGP from ClinVar PMID:16415040; IAGP from ClinVar PMID:20805886; 1 more
- CYP2B6: IAGP from ClinVar PMID:15622315
- FBP1: IAGP from ClinVar PMID:25741868
- TCOF1: IAGP from ClinVar; IAGP from ClinVar PMID:25741868
- ANKZF1: IAGP from ClinVar PMID:28492532
- PIGG: IAGP from ClinVar; IAGP from ClinVar PMID:28492532
- ADAMTS10: IAGP from ClinVar; IAGP from ClinVar PMID:25741868
- RFWD3: IAGP from ClinVar; IAGP from ClinVar PMID:28492532
- BRAF: IAGP from ClinVar; IAGP from ClinVar PMID:25741868
- EXO1: IAGP from ClinVar; IAGP from ClinVar PMID:28492532
- TMEM67 (transmembrane protein 67): IAGP from ClinVar; IAGP from ClinVar PMID:16199547
- G6PD: IAGP from ClinVar PMID:11243133
- VCP: IAGP from ClinVar; IAGP from ClinVar PMID:17576681
- ARSL: IAGP from ClinVar PMID:25741868
- EXT2: IAGP from ClinVar; IAGP from ClinVar PMID:25741868
- ZFYVE26: IAGP from ClinVar PMID:25741868
- DPYD (dihydropyrimidine dehydrogenase): IAGP from ClinVar; IAGP from ClinVar PMID:10071185
- TAB2: IAGP from ClinVar PMID:28492532
- IL12RB1: IAGP from ClinVar; IAGP from ClinVar PMID:28492532
- CFB: IAGP from ClinVar; IAGP from ClinVar PMID:25741868
- AARS2: IAGP from ClinVar; IAGP from ClinVar PMID:25741868
- TXN2: IAGP from ClinVar PMID:17576681
- TNNI2 (troponin I2, fast skeletal type): IAGP from ClinVar; IAGP from ClinVar PMID:25741868
- MLH3: IAGP from ClinVar PMID:25741868
- IL2RB: IAGP from ClinVar PMID:25741868
- PPT1 (palmitoyl-protein thioesterase 1): IAGP from ClinVar PMID:28492532
- CDH1: IAGP from ClinVar; IAGP from ClinVar PMID:10037790; IAGP from ClinVar PMID:10072428; 35 more
- DSP: IAGP from ClinVar; IAGP from ClinVar PMID:28492532
- PIGT: IAGP from ClinVar PMID:25741868
- TOR1AIP1 (torsin 1A interacting protein 1): IAGP from ClinVar PMID:25741868
- CCM2 (CCM2 scaffold protein): IAGP from ClinVar; IAGP from ClinVar PMID:25741868
- CPLANE1: IAGP from ClinVar; IAGP from ClinVar PMID:25741868
- ANXA11: IAGP from ClinVar; IAGP from ClinVar PMID:17576681
- ATM: IAGP from ClinVar; IAGP from ClinVar PMID:10023947; IAGP from ClinVar PMID:10234507; 82 more
- ATP6V1A (ATPase H+ transporting V1 subunit A): IAGP from ClinVar; IAGP from ClinVar PMID:28492532
- UNC13D: IAGP from ClinVar; IAGP from ClinVar PMID:24033266
- AFG2A: IAGP from ClinVar PMID:16199547
- DNAJC6: IAGP from ClinVar PMID:25741868
- PSTPIP1: IAGP from ClinVar; IAGP from ClinVar PMID:28492532
- PPM1D: IAGP from ClinVar; IAGP from ClinVar PMID:23907125; IAGP from ClinVar PMID:25741868
- MSH2: IAGP from ClinVar PMID:11074494; IAGP from ClinVar PMID:11782355; IAGP from ClinVar PMID:15235030; 4 more
- DCLRE1C (DNA cross-link repair 1C): IAGP from ClinVar PMID:28492532
- NSUN2: IAGP from ClinVar PMID:25741868
- IRF7: IAGP from ClinVar PMID:25741868
- WRN: IAGP from ClinVar; IAGP from ClinVar PMID:25741868
- TBC1D24 (TBC1 domain family member 24): IAGP from ClinVar PMID:28492532
- FRAS1: IAGP from ClinVar; IAGP from ClinVar PMID:25741868
- SYNE1: IAGP from ClinVar PMID:25401298
- DRC4: IAGP from ClinVar; IAGP from ClinVar PMID:28492532
- LRP4: IAGP from ClinVar; IAGP from ClinVar PMID:25741868
- CLCN4: IAGP from ClinVar PMID:25741868
- ANKK1: IAGP from ClinVar PMID:25741868
- HPD: IAGP from ClinVar; IAGP from ClinVar PMID:25741868
- AIRE: IAGP from ClinVar PMID:25741868
- TGM1: IAGP from ClinVar; IAGP from ClinVar PMID:10914678
- ZCCHC8: IAGP from ClinVar PMID:25741868
- SLC6A8 (solute carrier family 6 member 8): IAGP from ClinVar PMID:15154114
- SZT2: IAGP from ClinVar; IAGP from ClinVar PMID:25741868
- WDR62: IAGP from ClinVar; IAGP from ClinVar PMID:25741868
- DNAJC13 (DnaJ heat shock protein family (Hsp40) member C13): IAGP from ClinVar; IAGP from ClinVar PMID:25393719; IAGP from ClinVar PMID:25741868
- ESR1: IAGP from ClinVar; IAGP from ClinVar PMID:10945602; IAGP from ClinVar PMID:25741868
- SNX14: IAGP from ClinVar; IAGP from ClinVar PMID:28492532
- COL13A1: IAGP from ClinVar; IAGP from ClinVar PMID:25741868
- USH1C (USH1 protein network component harmonin): IAGP from ClinVar PMID:24033266
- ADAMTS13 (ADAM metallopeptidase with thrombospondin type 1 motif 13): IAGP from ClinVar PMID:25741868
- PARS2: IAGP from ClinVar PMID:25741868
- C11orf65: IAGP from ClinVar; IAGP from ClinVar PMID:100011; IAGP from ClinVar PMID:10023947; 17 more
- CYP2D6: IAGP from ClinVar; IAGP from ClinVar PMID:15159443
- LONP1: IAGP from ClinVar; IAGP from ClinVar PMID:28492532
- SGCD (sarcoglycan delta): IAGP from ClinVar PMID:24033266
- CHEK2: IAGP from ClinVar; IAGP from ClinVar PMID:10617473; IAGP from ClinVar PMID:11085506; 55 more
- CPZ (carboxypeptidase Z): IAGP from ClinVar; IAGP from ClinVar PMID:25741868
- CDIN1: IAGP from ClinVar; IAGP from ClinVar PMID:25741868
- OGDH: IAGP from ClinVar; IAGP from ClinVar PMID:28492532
- B3GAT3: IAGP from ClinVar PMID:28492532
- PTEN: IAGP from ClinVar; IAGP from ClinVar PMID:17526801; IAGP from ClinVar PMID:24033266; 1 more
- BRAT1: IAGP from ClinVar; IAGP from ClinVar PMID:16199547
- FLNB: IAGP from ClinVar; IAGP from ClinVar PMID:28492532
- IDS: IAGP from ClinVar PMID:10215411
- VPS35: IAGP from ClinVar PMID:25741868
- CEP63 (centrosomal protein 63): IAGP from ClinVar; IAGP from ClinVar PMID:18414213
- HADHB: IAGP from ClinVar PMID:25741868
- ABCA4: IAGP from ClinVar; IAGP from ClinVar PMID:10090887
- LOC126862571: IAGP from ClinVar PMID:12827452
- STAC3 (SH3 and cysteine rich domain 3): IAGP from ClinVar; IAGP from ClinVar PMID:25741868
- AIP: IAGP from ClinVar PMID:22720333
- HAX1: IAGP from ClinVar PMID:16199547
- ELMOD3: IAGP from ClinVar; IAGP from ClinVar PMID:25741868
- ABCB4: IAGP from ClinVar; IAGP from ClinVar PMID:28492532
- PSEN2 (presenilin 2): IAGP from ClinVar; IAGP from ClinVar PMID:25741868
- UTP4: IAGP from ClinVar; IAGP from ClinVar PMID:28492532
- PGM2: IAGP from ClinVar; IAGP from ClinVar PMID:25741868
- TRAPPC11: IAGP from ClinVar; IAGP from ClinVar PMID:28492532
- GOLIM4: IAGP from ClinVar; IAGP from ClinVar PMID:25741868
- LRBA: IAGP from ClinVar; IAGP from ClinVar PMID:17576681
- CARS2: IAGP from ClinVar; IAGP from ClinVar PMID:25741868
- NDUFV3: IAGP from ClinVar PMID:24033266
- NME8: IAGP from ClinVar; IAGP from ClinVar PMID:24033266
- CLPB: IAGP from ClinVar PMID:25597510
- NDUFA11 (NADH:ubiquinone oxidoreductase subunit A11): IAGP from ClinVar PMID:25741868
- AGRN: IAGP from ClinVar; IAGP from ClinVar PMID:25741868
- KARS1: IAGP from ClinVar; IAGP from ClinVar PMID:25741868; IAGP from ClinVar PMID:28492532
- CSDE1: IAGP from ClinVar; IAGP from ClinVar PMID:28492532
- NDRG1: IAGP from ClinVar PMID:25741868
- COL1A1: IAGP from ClinVar PMID:16199547; IAGP from ClinVar PMID:16879195; IAGP from ClinVar PMID:26467025
- ANKS3: IAGP from ClinVar; IAGP from ClinVar PMID:25741868
- SOS1 (SOS Ras/Rac guanine nucleotide exchange factor 1): IAGP from ClinVar; IAGP from ClinVar PMID:10675333
- COL11A2: IAGP from ClinVar; IAGP from ClinVar PMID:25741868
- SP110: IAGP from ClinVar PMID:28492532
- DNAI1: IAGP from ClinVar; IAGP from ClinVar PMID:24033266
- SPG7: IAGP from ClinVar PMID:16534102
- GUF1: IAGP from ClinVar; IAGP from ClinVar PMID:28492532
- COL6A2 (collagen type VI alpha 2 chain): IAGP from ClinVar; IAGP from ClinVar PMID:15689448
- RELN: IAGP from ClinVar; IAGP from ClinVar PMID:28492532
- DARS2: IAGP from ClinVar; IAGP from ClinVar PMID:25741868; IAGP from ClinVar PMID:28492532
- LDHA (lactate dehydrogenase A): IAGP from ClinVar; IAGP from ClinVar PMID:17576681
- CIB1: IAGP from ClinVar; IAGP from ClinVar PMID:25741868
- PTCH2: IAGP from ClinVar; IAGP from ClinVar PMID:25741868
- FAN1: IAGP from ClinVar; IAGP from ClinVar PMID:28492532
- SEMA5A: IAGP from ClinVar; IAGP from ClinVar PMID:28492532
- GIGYF2: IAGP from ClinVar; IAGP from ClinVar PMID:25741868
- NDUFS4 (NADH:ubiquinone oxidoreductase subunit S4): IAGP from ClinVar; IAGP from ClinVar PMID:28492532
- DNM2: IAGP from ClinVar; IAGP from ClinVar PMID:25741868
- CEP83: IAGP from ClinVar; IAGP from ClinVar PMID:25741868
- VPS13A: IAGP from ClinVar; IAGP from ClinVar PMID:28492532
- SLC6A9: IAGP from ClinVar; IAGP from ClinVar PMID:28492532
- DEPDC5: IAGP from ClinVar; IAGP from ClinVar PMID:25741868
- ITGA4: IAGP from ClinVar; IAGP from ClinVar PMID:28492532
- CEP290: IAGP from ClinVar; IAGP from ClinVar PMID:25741868
- AKAP9: IAGP from ClinVar; IAGP from ClinVar PMID:23861362
- OTOGL: IAGP from ClinVar PMID:24033266
- XRCC4: IAGP from ClinVar; IAGP from ClinVar PMID:28492532
- OPTN: IAGP from ClinVar; IAGP from ClinVar PMID:17576681
- MSH3: IAGP from ClinVar PMID:28492532
- PLCG2: IAGP from ClinVar PMID:25741868
- HAVCR2: IAGP from ClinVar PMID:25741868
- SLC44A4 (solute carrier family 44 member 4): IAGP from ClinVar; IAGP from ClinVar PMID:25741868
- ACVR2B: IAGP from ClinVar; IAGP from ClinVar PMID:25741868
- LOC130061360: IAGP from ClinVar PMID:28492532
- KNL1: IAGP from ClinVar; IAGP from ClinVar PMID:25741868
- POT1: IAGP from ClinVar; IAGP from ClinVar PMID:28492532
- TRIM28: IAGP from ClinVar; IAGP from ClinVar PMID:28492532
- FBN1: IAGP from ClinVar; IAGP from ClinVar PMID:24033266
- NUP205: IAGP from ClinVar; IAGP from ClinVar PMID:25741868
- RBM48: IAGP from ClinVar PMID:28492532
- COL27A1: IAGP from ClinVar; IAGP from ClinVar PMID:16199547
- GRIP1: IAGP from ClinVar; IAGP from ClinVar PMID:25741868
- FAT1: IAGP from ClinVar PMID:28492532
- KMT2D: IAGP from ClinVar PMID:25741868; IAGP from ClinVar PMID:28492532
- CA8 (carbonic anhydrase 8 (inactive)): IAGP from ClinVar; IAGP from ClinVar PMID:25741868
- RAD54L: IAGP from ClinVar; IAGP from ClinVar PMID:25741868
- SDHA: IAGP from ClinVar PMID:25741868
- ADGRG1: IAGP from ClinVar; IAGP from ClinVar PMID:15044805
- SACS: IAGP from ClinVar PMID:19779133
- TRIP4: IAGP from ClinVar PMID:28492532
- MSH6: IAGP from ClinVar PMID:11153917; IAGP from ClinVar PMID:16199547; IAGP from ClinVar PMID:18269114; 2 more
- FKTN: IAGP from ClinVar; IAGP from ClinVar PMID:17576681
- INPP5K: IAGP from ClinVar; IAGP from ClinVar PMID:25741868
- ACTG1: IAGP from ClinVar PMID:24033266
- CHD1L (chromodomain helicase DNA binding protein 1 like): IAGP from ClinVar; IAGP from ClinVar PMID:28492532
- NEK1: IAGP from ClinVar; IAGP from ClinVar PMID:28492532
- RB1CC1 (RB1 inducible coiled-coil 1): IAGP from ClinVar; IAGP from ClinVar PMID:25741868
- ALG8 (ALG8 alpha-1,3-glucosyltransferase): IAGP from ClinVar PMID:25741868
- STING1: IAGP from ClinVar PMID:25741868
- TYROBP: IAGP from ClinVar PMID:17576681
- TJP2: IAGP from ClinVar; IAGP from ClinVar PMID:25741868
- GUCY2D: IAGP from ClinVar PMID:17576681
- COQ8A: IAGP from ClinVar; IAGP from ClinVar PMID:25131622; IAGP from ClinVar PMID:25741868
- LTBP2: IAGP from ClinVar; IAGP from ClinVar PMID:28492532
- LRPPRC: IAGP from ClinVar; IAGP from ClinVar PMID:25741868
- VPS33B: IAGP from ClinVar; IAGP from ClinVar PMID:25741868
- PIK3CA: IAGP from ClinVar PMID:17376864; IAGP from ClinVar PMID:25741868; IAGP from ClinVar PMID:28492532
- KDM5B: IAGP from ClinVar PMID:25741868
- RYR2: IAGP from ClinVar PMID:24033266; IAGP from ClinVar PMID:25741868
- LAMA5: IAGP from ClinVar; IAGP from ClinVar PMID:25741868
- OAS1: IAGP from ClinVar; IAGP from ClinVar PMID:15732009
- TSC1: IAGP from ClinVar PMID:25741868
- DIAPH1: IAGP from ClinVar; IAGP from ClinVar PMID:25741868
- SRPX2: IAGP from ClinVar; IAGP from ClinVar PMID:25741868
- SRP72: IAGP from ClinVar; IAGP from ClinVar PMID:28492532
- PDZD7: IAGP from ClinVar; IAGP from ClinVar PMID:17576681
- CNTNAP2: IAGP from ClinVar; IAGP from ClinVar PMID:18414213; IAGP from ClinVar PMID:25741868
- NKAP: IAGP from ClinVar PMID:25741868
- ADA2: IAGP from ClinVar PMID:24033266
- KCNAB2: IAGP from ClinVar PMID:28492532
- GNPAT: IAGP from ClinVar; IAGP from ClinVar PMID:25741868
- SLC12A6: IAGP from ClinVar PMID:28492532
- UBAP1L: IAGP from ClinVar PMID:25741868
- NOTCH1: IAGP from ClinVar; IAGP from ClinVar PMID:15472075; IAGP from ClinVar PMID:28492532
- BMPER: IAGP from ClinVar PMID:28492532
- BRWD3: IAGP from ClinVar; IAGP from ClinVar PMID:25741868
- FANCD2: IAGP from ClinVar; IAGP from ClinVar PMID:17436244; IAGP from ClinVar PMID:25741868
- HLCS: IAGP from ClinVar; IAGP from ClinVar PMID:28492532
- SMAD4: IAGP from ClinVar PMID:25186627
- DIS3: IAGP from ClinVar PMID:25741868
- PCCB: IAGP from ClinVar; IAGP from ClinVar PMID:25741868
- FDXR: IAGP from ClinVar; IAGP from ClinVar PMID:25741868
- WDR36: IAGP from ClinVar; IAGP from ClinVar PMID:25741868; IAGP from ClinVar PMID:28492532
- HOGA1 (4-hydroxy-2-oxoglutarate aldolase 1): IAGP from ClinVar PMID:17576681
- LZTR1: IAGP from ClinVar PMID:25741868
- NOBOX: IAGP from ClinVar PMID:25741868
- IKBKB (inhibitor of nuclear factor kappa B kinase subunit beta): IAGP from ClinVar; IAGP from ClinVar PMID:28492532
- MTHFR: IAGP from ClinVar PMID:16199547
- MYBPC1: IAGP from ClinVar PMID:25741868
- MYH9: IAGP from ClinVar; IAGP from ClinVar PMID:17576681
- CC2D1A: IAGP from ClinVar; IAGP from ClinVar PMID:25741868
- MOCOS: IAGP from ClinVar PMID:25741868
- NF1 (neurofibromin 1): IAGP from ClinVar; IAGP from ClinVar PMID:25741868
- RANBP2 (RAN binding protein 2): IAGP from ClinVar; IAGP from ClinVar PMID:28492532
- P3H1: IAGP from ClinVar PMID:25741868
- ACADSB: IAGP from ClinVar; IAGP from ClinVar PMID:16199547
- POMT1: IAGP from ClinVar; IAGP from ClinVar PMID:18414213
- PEX5: IAGP from ClinVar; IAGP from ClinVar PMID:25741868
- TWNK: IAGP from ClinVar; IAGP from ClinVar PMID:25741868
- ADA: IAGP from ClinVar; IAGP from ClinVar PMID:28492532
- HK1: IAGP from ClinVar; IAGP from ClinVar PMID:25741868
- MAP3K6: IAGP from ClinVar; IAGP from ClinVar PMID:25741868
- ALG6 (ALG6 alpha-1,3-glucosyltransferase): IAGP from ClinVar; IAGP from ClinVar PMID:28492532
- CDAN1: IAGP from ClinVar PMID:25741868
- ADAMTS9 (ADAM metallopeptidase with thrombospondin type 1 motif 9): IAGP from ClinVar PMID:25741868
- PHGDH: IAGP from ClinVar; IAGP from ClinVar PMID:25741868
- PIGA: IAGP from ClinVar PMID:10087994
- HPS1: IAGP from ClinVar PMID:25741868
- SLCO5A1: IAGP from ClinVar PMID:28492532
- ADGRV1: IAGP from ClinVar; IAGP from ClinVar PMID:28492532
- KIF1C: IAGP from ClinVar PMID:25741868
- IFT172: IAGP from ClinVar; IAGP from ClinVar PMID:25741868; IAGP from ClinVar PMID:28492532
- NGLY1: IAGP from ClinVar PMID:17576681
- NDUFA9 (NADH:ubiquinone oxidoreductase subunit A9): IAGP from ClinVar; IAGP from ClinVar PMID:28492532
- NPC1: IAGP from ClinVar PMID:25741868
- SMARCAL1: IAGP from ClinVar; IAGP from ClinVar PMID:25741868
- SPTAN1: IAGP from ClinVar; IAGP from ClinVar PMID:25741868; IAGP from ClinVar PMID:28492532
- RET: IAGP from ClinVar PMID:12000816
- EFHC1: IAGP from ClinVar; IAGP from ClinVar PMID:25741868
- COL4A1: IAGP from ClinVar; IAGP from ClinVar PMID:25741868
- PDHA1: IAGP from ClinVar; IAGP from ClinVar PMID:25741868
- BCL11A: IAGP from ClinVar; IAGP from ClinVar PMID:25741868
- MT-CYB (mitochondrially encoded cytochrome b): IAGP from ClinVar; IAGP from ClinVar PMID:25741868

Disease: Breast Cancer, Familial
Identifier: DOID:9008952
Synonyms: familial cancer of breast
Parent terms: is a breast cancer
Child terms with annotated genes: Breast Cancer, Familial Male (1)
